microRNA set: NONMMUG009988
Species: Mus musculus
Database: miEAA, NPInter mature

microRNAs (10):
mmu-miR-218-5p, mmu-miR-340-5p, mmu-miR-344d-3p, mmu-miR-344e-3p, mmu-miR-410-3p, mmu-miR-452-3p, mmu-miR-500-3p, mmu-miR-544-5p, mmu-miR-6339, mmu-miR-7002-3p
